Organism: Homo sapiens
Source: Harmonizome dataset NURSA Protein Complexes
Set type: protein complex
Association: protein-protein complex associations by identification of protein in complex recovered using IP-MS
Measurement: protein complex by immuno-precipitation followed by mass spectrometry

Genes (138):
ACTG1, ACTG2, ACTL6A, ALDH3A1, ALDOA, ALYREF, ANXA1, ANXA2, ARF3, ARID1A, BCL7C, BPIFB1, C2CD3, CALML3, CALML5, CCT8, CHEK1, CLIP1, CNTLN, CREBBP, CRNN, CROCC, CSAG2, CSTA, CSTB,
DDX21, DDX39A, DDX5, DMAP1, DPF2, DSP, DYTN, EEF1A2, EEF1G, EFCAB6, EGFL6, EIF4A2, ENO1, EP300, ERAP1, F2, FLNA, GAPDH, GBP6, GDI2, GOT1, GSTP1, H2AC7, H4C1, HNRNPH1,
HNRNPK, HNRNPM, HNRNPR, HNRNPU, HRNR, HSD17B14, HSP90AA1, HSP90AB1, HSPA1B, HSPA2, HSPA5, HSPA6, HSPA8, HSPB1, IQGAP1, JUP, KPNA4, LMNA, LOC728317, LYZ, MAD1L1, MRE11, NAT10, NIBAN2, NPM1,
NUCLEOLIN, NUMA1, PCBP1, PIP, PKM, PKP1, PLEKHM1, POF1B, POLDIP3, PPIB, PTBP2, RAB38, RFX5, RFXANK, RFXAP, RPL11, RPL7, RPL8, RPS3, RPS8, RPSA, RUFY1, RUVBL1, RUVBL2, S100A7,
SERPINA12, SERPINB3, SERPINB4, SERPINB5, SFN, SLC1A6, SMARCA4, SMARCB1, SMARCC1, SMARCC2, SMARCD1, SMARCE1, SP1, SPAG5, SRRM2, SS18, TGM1, TGM3, THSD1, TOP2A, TPI1, TRAF2, TRIM25, TTN, TUBA1C,
TUBA3E, TUBA4A, TUBB, TUBB2A, TUBB4B, TUBB6, U2AF1, WRNIP1, XRCC6, YWHAZ, ZBED8L, ZFP91, ZG16B

Set: SC-584 (EP300)
